GO term: determination of pancreatic left/right asymmetry
Species: Gallus gallus
Database: Gene Ontology annotations
Description: Determination of the asymmetric location of the pancreas with respect to the left and right halves of the organism.
Identifier: GO:0035469
Parent terms: is a determination of left/right symmetry; part of pancreas development
Aspect: biological process
Evidence codes: IEA electronic annotation

Genes annotated directly: involved in, IEA (5):
CCDC39, CCDC40, DNAAF1, NPHP3, ZIC3
